PD140512
Homo sapiens, Probes & Drugs

Targets (8):
- CTSB (cathepsin B): covalent; biochemical pActivity 8.7
- CTSC (cathepsin C): covalent; biochemical pActivity 6.39
- CTSF (cathepsin F): covalent; biochemical pActivity 5.42
- CTSH (cathepsin H): covalent
- CTSK (cathepsin K): covalent; biochemical pActivity 6.28
- CTSL (cathepsin L): covalent; biochemical pActivity 6.58
- CTSS (cathepsin S): covalent; biochemical pActivity 6.76
- CTSV (cathepsin V): covalent; biochemical pActivity 5.89
